Disease: combined oxidative phosphorylation deficiency 51
Species: Xenopus laevis
Database: Alliance of Genome Resources disease annotations
Description: A combined oxidative phosphorylation deficiency that has material basis in homozygous or compound heterozygous mutation in the PTCD3 gene on chromosome 2p11.2.
Identifier: DOID:0112137
Synonyms: COXPD51; PTCD3-RELATED CONDITION
Parent terms: is a autosomal recessive disease; is a combined oxidative phosphorylation deficiency
Evidence codes: IEA electronic annotation

Associated genes (1):
- ptcd3.L (pentatricopeptide repeat domain 3 L homeolog): implicated via orthology, IEA based on PTCD3 (Hsa)
